Organism: Saccharomyces cerevisiae
Source: YeastEnrichr library GO Cellular Component 2018
Set type: genes annotated to a Gene Ontology cellular component

Genes (22):
LUC7, MER1, MSL1, MUD1, NAM8, PRP39, PRP40, PRP42, SMB1, SMD1, SMD2, SMD3, SME1, SMX2, SMX3, SNP1, SNU56, SNU71, URN1, WHI3, WHI4, YHC1

Gene set: U1 snRNP (GO:0005685)
